Heat Stroke
Homo sapiens, Comparative Toxicogenomics Database

Identifier: MESH:D018883

Marker or mechanism genes (15):
- REL (REL proto-oncogene, NF-kB subunit): PMID 24039931
- RELA (RELA proto-oncogene, NF-kB subunit): PMID 24039931
- ALPL (alkaline phosphatase, biomineralization associated): PMID 16878031
- RELB (RELB proto-oncogene, NF-kB subunit): PMID 24039931
- IL10 (interleukin 10): PMID 24039931
- JUN (Jun proto-oncogene, AP-1 transcription factor subunit): PMID 24039931
- TNF (tumor necrosis factor): PMID 16878031, 24039931
- IL11RA1: PMID 24039931
- IL1A (interleukin 1 alpha): PMID 24039931
- NFKB1 (nuclear factor kappa B subunit 1): PMID 24039931
- NFKB2 (nuclear factor kappa B subunit 2): PMID 24039931
- FOS (Fos proto-oncogene, AP-1 transcription factor subunit): PMID 24039931
- IL1B (interleukin 1 beta): PMID 24039931
- IL6 (interleukin 6): PMID 24039931
- IL6R (interleukin 6 receptor): PMID 24039931
